Organism: Homo sapiens
Source: Enrichr library DisGeNET
Set type: genes associated with a disease
Resource: https://www.disgenet.org

Genes (49):
- ACACA (acetyl-CoA carboxylase alpha)
- ARID1A (AT-rich interaction domain 1A)
- ARID1B (AT-rich interaction domain 1B)
- ASXL1 (ASXL transcriptional regulator 1)
- BCS1L (BCS1 ubiquinol-cytochrome c reductase complex chaperone)
- BLM (BLM RecQ like helicase)
- BMS1 (BMS1 ribosome biogenesis factor)
- COX10 (cytochrome c oxidase assembly factor heme A:farnesyltransferase COX10)
- COX15 (cytochrome c oxidase assembly factor COX15)
- CYP21A2 (cytochrome P450 family 21 subfamily A member 2)
- FOXRED1 (FAD dependent oxidoreductase domain containing 1)
- GATA1 (GATA binding protein 1)
- GLB1 (galactosidase beta 1)
- IDS (iduronate 2-sulfatase)
- INSR (insulin receptor)
- KCNJ11 (potassium inwardly rectifying channel subfamily J member 11)
- LTBP3 (latent transforming growth factor beta binding protein 3)
- MAN2B1 (mannosidase alpha class 2B member 1)
- NAGLU (N-acetyl-alpha-glucosaminidase)
- NDUFA10 (NADH:ubiquinone oxidoreductase subunit A10)
- NDUFA12 (NADH:ubiquinone oxidoreductase subunit A12)
- NDUFA2 (NADH:ubiquinone oxidoreductase subunit A2)
- NDUFA9 (NADH:ubiquinone oxidoreductase subunit A9)
- NDUFAF2 (NADH:ubiquinone oxidoreductase complex assembly factor 2)
- NDUFAF6 (NADH:ubiquinone oxidoreductase complex assembly factor 6)
- NDUFS3 (NADH:ubiquinone oxidoreductase core subunit S3)
- NDUFS4 (NADH:ubiquinone oxidoreductase subunit S4)
- NDUFS7 (NADH:ubiquinone oxidoreductase core subunit S7)
- NDUFS8 (NADH:ubiquinone oxidoreductase core subunit S8)
- NUS1 (NUS1 dehydrodolichyl diphosphate synthase subunit)
- RNF125 (ring finger protein 125)
- SDHA (succinate dehydrogenase complex flavoprotein subunit A)
- SETBP1 (SET binding protein 1)
- SFXN1 (sideroflexin 1)
- SHH (sonic hedgehog signaling molecule)
- SLC25A24 (solute carrier family 25 member 24)
- SLC29A3 (solute carrier family 29 member 3)
- SMARCA4 (SWI/SNF related BAF chromatin remodeling complex subunit ATPase 4)
- SMARCB1 (SWI/SNF related BAF chromatin remodeling complex subunit B1)
- SOX11 (SRY-box transcription factor 11)
- SOX9 (SRY-box transcription factor 9)
- SRD5A3 (steroid 5 alpha-reductase 3)
- SURF1 (SURF1 cytochrome c oxidase assembly factor)
- TP53 (tumor protein p53)
- TRAIP (TRAF interacting protein)
- TRPS1 (transcriptional repressor GATA binding 1)
- TWIST2 (twist family bHLH transcription factor 2)
- UROS (uroporphyrinogen III synthase)
- VPS37A (VPS37A subunit of ESCRT-I)

Gene set: Hypertrichosis
